ASIL2 (AT3G14180)
Arabidopsis thaliana, AGRIS AtRegNet

Confirmed direct targets, PMID 25533953 (2):
- C4H (cinnamate-4-hydroxylase)
- VND7 (vascular related NAC-domain protein 7)
